mitochondrial protein processing
Schizosaccharomyces pombe, Gene Ontology annotations

The peptide cleavage of mitochondrial proteins, including cleavage contributing to their import.

Identifier: GO:0034982
Parent terms: is a protein processing
Aspect: biological process
Evidence codes: IBA biological aspect of ancestor; IC inferred by curator; ISO sequence orthology; ISS sequence or structural similarity; NAS non-traceable author statement

Genes annotated directly (6):
- atp23 (peptidase Atp23): involved in, IBA
- iph1 (metallopeptidase): involved in, NAS
- oct1 (peptidase Oct1): involved in, ISO
- qcr1 (MPP complex beta subunit Qcr1): involved in, ISO
- rbd1 (rhomboid protease): involved in, IC
- yta12 (m-AAA protease Yta12): involved in, IBA

Genes annotated directly: involved in, ISS (4):
- mmp2 (endopeptidase catalytic subunit)
- mmp1 (endopeptidase catalytic subunit)
- icp55 (peptidase Icp55)
- mas2 (putative MPP complex alpha subunit Mas2)
